microRNA set: KCTD9
Species: Homo sapiens
Database: miEAA, miRTarBase mature

microRNAs (1):
hsa-miR-26b-5p
